FEZ1
Homo sapiens, Harmonizome dataset Pathway Commons Protein-Protein Interactions

fasciculation and elongation protein zeta 1 (zygin I). This gene is an ortholog of the C. elegans unc-76 gene, which is necessary for normal axonal bundling and elongation within axon bundles. Expression of this gene in C. elegans unc-76 mutants can restore to the mutants partial locomotion and axonal fasciculation, suggesting that it also functions in axonal outgrowth. The N-terminal half of the gene product is highly acidic. Alternatively spliced transcript variants encoding different isoforms of this protein have been described. [provided by RefSeq, Jul 2008] (NCBI Entrez Gene Database, 9638)

Link: http://www.ncbi.nlm.nih.gov/gene/9638
Set type: interacting protein
Association: protein-protein associations from low-throughput or high-throughput protein-protein interaction data
Measurement: association by data aggregation

Genes (62):
- ACTG1 (actin gamma 1)
- BARD1 (BRCA1 associated RING domain 1)
- BORA (BORA aurora kinase A activator)
- BRD1 (bromodomain containing 1)
- C8orf33 (chromosome 8 open reading frame 33)
- CCL7 (C-C motif chemokine ligand 7)
- CEP126 (centrosomal protein 126)
- CIB1 (calcium and integrin binding 1)
- CLASP2 (cytoplasmic linker associated protein 2)
- COL9A2 (collagen type IX alpha 2 chain)
- CSTF2 (cleavage stimulation factor subunit 2)
- DIS3L2 (DIS3 like 3'-5' exoribonuclease 2)
- DISC1 (DISC1 scaffold protein)
- DNAAF5 (dynein axonemal assembly factor 5)
- DRAP1 (DR1 associated protein 1)
- FEZ2 (fasciculation and elongation protein zeta 2)
- GEMIN7 (gem nuclear organelle associated protein 7)
- GTF2F1 (general transcription factor IIF subunit 1)
- HAP1 (huntingtin associated protein 1)
- HTATSF1 (HIV-1 Tat specific factor 1)
- HTT (huntingtin)
- IMMT (inner membrane mitochondrial protein)
- LRIF1 (ligand dependent nuclear receptor interacting factor 1)
- MDM2 (MDM2 proto-oncogene)
- MEST (mesoderm specific transcript)
- NBR1 (NBR1 autophagy cargo receptor)
- NDUFB9 (NADH:ubiquinone oxidoreductase subunit B9)
- NEK1 (NIMA related kinase 1)
- OLFML3 (olfactomedin like 3)
- P4HB (prolyl 4-hydroxylase subunit beta)
- PAM16 (presequence translocase associated motor 16)
- PDCD7 (programmed cell death 7)
- PPP4R3B (protein phosphatase 4 regulatory subunit 3B)
- PRKCZ (protein kinase C zeta)
- PTH (parathyroid hormone)
- PTN (pleiotrophin)
- PTPRS (protein tyrosine phosphatase receptor type S)
- RAB3GAP1 (RAB3 GTPase activating protein catalytic subunit 1)
- RAB3GAP2 (RAB3 GTPase activating non-catalytic protein subunit 2)
- RAI14 (retinoic acid induced 14)
- RIF1 (replication timing regulatory factor 1)
- SAP30L (SAP30 like)
- SCOC (short coiled-coil protein)
- SERPINH1 (serpin family H member 1)
- SMARCD1 (SWI/SNF related BAF chromatin remodeling complex subunit D1)
- SMC3 (structural maintenance of chromosomes 3)
- STAR (steroidogenic acute regulatory protein)
- TAC3 (tachykinin precursor 3)
- TAF1D (TATA-box binding protein associated factor, RNA polymerase I subunit D)
- TAF9 (TATA-box binding protein associated factor 9)
- TBC1D25 (TBC1 domain family member 25)
- TEDC2 (tubulin epsilon and delta complex 2)
- TLK2 (tousled like kinase 2)
- TOMM20 (translocase of outer mitochondrial membrane 20)
- TTR (transthyretin)
- TXNDC9 (thioredoxin domain containing 9)
- UBC (ubiquitin C)
- UBE4B (ubiquitination factor E4B)
- ULK1 (unc-51 like autophagy activating kinase 1)
- UVRAG (UV radiation resistance associated)
- WWC1 (WW and C2 domain containing 1)
- ZNF251 (zinc finger protein 251)
